Gene set: PMC6081411-41598 2018 29992 MOESM5 ESM.xlsx-down 3-Unnamed 1
Species: Homo sapiens
Database: Enrichr library Rummagene signatures
Study: PMC6081411
Set type: gene sets mined from supplementary tables of open-access papers
Resource: https://rummagene.com/

Labelled down (618):
ABCC2, ABLIM3, ACOX2, ACSL5, ADAM9, ADAMDEC1, ADAMTS8, ADAMTSL4, ADAMTSL5, ADAP1, ADGRE1, ADGRF4, ADGRG5, ADRB2, AGT, AGTR1, AHNAK2, AIM2, AKR1B10, AKR1B15, ALOX15, ALOX15B, ALPG, ALPI, ALPP,
ALS2CL, AMZ1, ANPEP, ANXA2, ANXA2P2, ANXA3, ANXA8, ANXA8L1, APOB, APOBEC3B, APOBEC3D, APOBEC3F, APOBEC3G, APOBEC3H, APOL1, APOL2, APOL3, APOL4, APOL6, AQP3, ARHGAP40, ARHGAP45, ARL11, ARPC1B, ART4,
ARTN, ASPG, ATP10A, ATP1A4, ATP8B3, ATP8B4, B2M, B4GALNT2, BCAS1, BHLHE22, BPIFB1, BST2, C3, C4A, C4B, C4BPA, C4B_2, CABP4, CACNG1, CACNG4, CALML3, CALN1, CAPN8, CARD11, CASP1,
CASP14, CASP4, CASP5, CATSPER1, CCDC68, CCL18, CCL2, CCL24, CCL28, CCL3, CCL3L1, CCL3L3, CCL4, CCL4L1, CCL4L2, CCL5, CCN4, CCR1, CCR2, CCR3, CCR6, CD19, CD22, CD244, CD274,
CD38, CD7, CD79A, CD79B, CDC42EP5, CDH16, CDSN, CDX1, CEACAM1, CEACAM21, CEACAM3, CEACAM4, CEACAM5, CEACAM6, CEACAM7, CFAP74, CFB, CHL1, CHST15, CHST8, CIBAR2, CLCN1, CLDN1, CLDN14, CLEC4G,
CLIC3, CLNK, CLU, CMKLR2, CNGB1, COL11A1, COL23A1, COL6A1, COL6A2, COL6A5, COX7B2, CPN2, CPNE4, CPPED1, CPZ, CRAT, CRCT1, CREB3L3, CRIP1, CRYBA4, CSF1R, CSF2RB, CSF3R, CST6, CTSS,
CXCL13, CXCR3, CYBB, CYP2B6, CYP4F22, CYP4F3, DDX60, DEFB1, DHCR24, DHRS9, DIO1, DIO2, DOCK2, DOCK8, DPEP1, DUOXA1, DYNLT4, ECM1, EGFL6, EPGN, EPSTI1, EYA4, FAM47E, FAM47E-STBD1, FAT2,
FBXO39, FCGR3A, FCGR3B, FCRL1, FCRL2, FCRL3, FCRL5, FCRLA, FFAR2, FGA, FGD2, FGF1, FGR, FIBCD1, FMO3, FOXI2, FRMPD4, FUT2, FUT2BP, FUT7, FXYD3, FXYD4, FXYD5, FYB1, GABRE,
GAS2L2, GATA5, GBP1, GBP2, GBP3, GBP5, GDF15, GDF6, GDF7, GGT1, GGT2P, GGT3P, GGTLC1, GGTLC2, GGTLC3, GIPR, GJB2, GLP2R, GOLGA7B, GP2, GP6, GPNMB, GPR141, GPR15LG, GPR17,
GPR87, GPRC5A, GREM2, GRIN3B, GSDMC, GTSF1, GUCA1A, GUCA1ANB-GUCA1A, GZMB, GZMH, HAS2, HCAR2, HCAR3, HECW1, HELZ2, HHIPL2, HLA-DMA, HLA-DQA1, HLA-DQA2, HLA-DRB1, HLA-DRB3, HLA-DRB4, HLA-DRB5, HNF4A, HOXB4,
HOXB5, HOXB6, HOXB9, HPD, HS3ST6, HSH2D, HSPB8, HTR2A, HTR3A, HTRA4, HYAL1, IFI27, IFI27L1, IFI27L2, IFI35, IFIT1, IFIT1B, IFIT3, IFITM1, IFITM2, IFITM3, IGF2BP1, IGFBP1, IGFL2, IGFL3,
IGFL4, IGLL1, IGLL5, IL15, IL15RA, IL17B, IL17C, IL18, IL1A, IL1B, IL1RN, IL21R, IL24, IL27, IL31RA, IL4R, IL7R, IRF4, IRF8, ITGB2, ITIH1, ITPRIPL2, IVL, JOSD2, JPH2,
JSRP1, KCNJ5, KCNK13, KCNK15, KIAA0513, KIR2DL1, KIR2DL2, KIR2DL3, KIR2DL4, KIR2DL5A, KIR2DL5B, KIR2DP1, KIR2DS1, KIR2DS2, KIR2DS3, KIR2DS4, KIR2DS5, KIR3DL1, KIR3DL2, KIR3DL3, KIR3DP1, KIR3DS1, KISS1R, KLRC2, KLRC4,
KNDC1, KPNA7, KRT17, KRT4, KRT6A, KRT6B, KRT6C, KRT75, KRT78, LAX1, LBP, LDHD, LDLRAD1, LGALS3, LGALS3BP, LGALS9, LGALS9B, LGALS9C, LHX1, LILRA1, LILRA2, LILRA3, LILRA4, LILRA5, LILRA6,
LILRB1, LILRB2, LILRB5, LRRC15, LSAMP, LTF, LY6D, LYZL1, LYZL2, MAB21L4, MAG, MAGEC2, MAOB, MAP3K8, MATN3, MCHR1, MEFV, MEI1, MESP1, MET, METTL27, MISP, MLIP, MLKL, MME,
MMP1, MMP11, MMP13, MMP28, MMP3, MMP9, MOGAT2, MROH6, MS4A2, MUC1, MUCL3, MVP, MYH1, MYH13, MYH2, MYL2, MYO7B, MZB1, NCCRP1, NCF1, NCF1B, NCF1C, NEFL, NEFM, NIBAN3,
NKG7, NLRP2, NLRP6, NLRP7, NNMT, NQO1, NTF4, NUGGC, OAS1, OAS2, OLFM4, OR8G5, ORM1, ORM2, P2RX1, P2RX2, P2RX5, P2RY10, P2RY2, P2RY6, P4HA2, PADI1, PADI3, PAPLN, PAPPA,
PARP14, PCDHA6, PCDHA8, PCDHGA9, PCED1B, PDE4A, PDZK1IP1, PENK, PERM1, PIGR, PKDCC, PLA2G2D, PLA2G2F, PLA2G4E, PLB1, PLEK, PLEKHA2, PLET1, PLXNA4, PNOC, PPBP, PRF1, PRKCB, PRR15L, PRTN3,
PSAPL1, PSG1, PSG3, PSG4, PSG6, PSG7, PSG8, PSG9, PTGDS, PTGER2, PTGES, PTK6, PTPRC, PVALB, RAB11FIP1, RAC2, RARRES1, RCSD1, RGS20, RGS4, RGS7, RIMBP2, RIN1, RIPK3, RNF223,
RORC, RSAD2, RSPO1, S100A16, S100A6, S100A8, S100A9, SAA1, SAA2, SAA4, SACK1E, SAMD9L, SBSN, SCD, SCGB1A1, SCN1A, SCNN1B, SDC1, SECTM1, SERPINA1, SERPINA3, SERPINA5, SERPINB1, SERPINB2, SERPINB3,
SERPINB4, SERPING1, SFN, SHH, SIGLEC1, SIGLEC10, SIGLEC11, SIGLEC16, SIGLEC24P, SIGLECL1, SIRPB1, SIRPG, SLAMF7, SLAMF8, SLC15A3, SLC16A3, SLC18A1, SLC23A1, SLC5A5, SLC7A7, SLCO3A1, SLPI, SMTNL1, SNX20, SPAG6,
SPINK4, SPP1, SPRR1A, SPRR1B, SPRR2A, SPRR2B, SPRR2D, SPRR2E, SPRR2F, SPRR2G, SPRR3, STK10, SUSD2, SUSD3, SYT15, SYT15B, TAGAP, TASL, TBX18, TBX21, TCHHL1, TDO2, TDRD9, TEX11, TF,
TFDP1, TFDP3, TFEC, TGFBI, TGM2, TIMD4, TLCD2, TM4SF19, TMEM130, TMEM184A, TMEM270, TMEM45A, TMEM92, TNFRSF17, TNFRSF9, TNFSF10, TNFSF11, TNFSF9, TNIP3, TNN, TPM1, TRAT1, TREML2, TRIM7, TTC16,
TTC39A, TYMP, UGT1A10, UGT1A6, UGT1A7, UGT1A8, UGT1A9, ULBP1, ULBP2, ULBP3, UTS2R, VGLL3, VIPR2, VNN1, VSIR, VWA3B, WDFY4, WFDC10A, WFDC10B, WFDC12, WFDC3, WFDC5, WNT7B, WT1, XAF1,
XCL1, XCL2, XCR1, XIRP1, ZBP1, ZC3H12A, ZNF117, ZNF365, ZNF490, ZNF595, ZNF708, ZNF716, ZNF718, ZNF726, ZNF728, ZNF732, ZNF831, ZNF90
